Organism: Homo sapiens
Source: ChEA3 tissue library, all tissues
Content: genes co-expressed with the factor in samples of this tissue

Co-expressed genes (300):
SPON1 EFNB3 L3MBTL4 TRIM7 SIPA1L2 SULF1 CYP2G1P HES1 VANGL2 SOX2 WNT7A FZD3 RGS6 DRD1 KIF1B PYGO1 RGMA SORCS1 LRRN1 TAS2R50 ZNF462 NREP FNBP1L RHOQP2 ZNF402P
RP11-123M21.2 SALL2 SALL1 SEMA6A DIPK2A DCHS1 STOX2 RCOR2 KIDINS220 ADGRL2 PTPRS HIP1 RANBP3L MYH10 TUBB2B ENAH PTPRD SUB1P1 DPYSL3 CBX5 CRMP1 NCAM1 NLGN4X SLC2A3P2 FGFR1
RP11-310H4.6 CACNG7 NKAPL AUTS2 ZNF677 RBFOX2 SRGAP3 ANKRD6 PHC1 TCF7L1 TTLL7 ARMCX4 ROBO1 MAGED4B CACHD1 CBX3P9 MAP2 MYEF2 DPYSL5 AP000721.4 MPDZ PPP2R2B TET1 GPC4 POU3F3
ITSN1 ZNF8 CHSY1 ZNF704 TENM3 DCHS2 ACVR2B CECR2 SPIN1 RASAL2 ZFHX4 QKI RPL21P54 TRIM71 IL17RD CDH2 SYNPO2 PCGF2 KDM5B PTPRG PHF6 MAGI2 ARHGAP21 AGPAT4 WSB1
ABI2 MAGI1 SDK2 DCLK1 LIN28A DPYSL2 TNIK RCN2 NEO1 SLIT2 AASS ZNF594 FBN3 SSBP2 ZC2HC1A CHD7 CLASP2 DRAXIN SEMA6D AC115617.2 NINL FRMD4A PREX2 GAREM2 BCL9
MEST TUBA1A TUB PODXL CD24 MMP16 RP11-382A20.3 SYT11 NFASC NR2F1 EPHA3 ZNF423 RUFY3 PGAP1 RABGAP1 RBM4B WDR12 APBB2 SHC3 RAB6C-AS1 MLF1 NES RFX3 IGF2BP3 MAGED1
FLRT2 CDO1 TRIM2 PTBP2 DBN1 FLRT1 PPP1R42 BMPR1A FZD7 PPFIA2 LHFPL6 BNIP3P40 GLI2 DZIP1 COL4A5 PRDM14 DNMT3B LINC02210 RP3-403A15.5 TEAD2 FAT3 ST8SIA2 SYNDIG1 JAKMIP2 MAP1B
DCLK2 INPP5F CEP170 NAV2 NOVA1 WASF3 GULP1 MEGF10 RP11-428P16.2 USP22 SBK1 AKAP6 NLGN2 C14orf132 GEMIN6 SETBP1 SSBP3 CDON WSCD1 TJAP1 TNRC6A ATCAY TCTN1 FEZ1 ITIH5
CDKL5 TSPAN11 KALRN SLIT1 SEPTIN3 TCF4 CPT1C ZNF445 CRHR2 MID1 LIPG JAG1 SNCAIP ADGRL3 SEPTIN11 MARCKSL1 PPP2CB GJC1 SOX11 NEK1 PRR36 TMEFF1 TENM4 EXTL3 FAM13C
LAMC3 KIF1A NBEA PXYLP1 KIF21A NLGN3 ARHGAP5 ANK2 CCDC88A LSAMP NASP CBX1 NLN POU2F1 PPP1R9A FXYD6 GLI3 EFS JAM3 RSF1 DTNA RP11-667M19.9 EPHA4 ZNF738 SCRN1
ATAT1 SPAG9 CCDC14 PAFAH1B1 ZSCAN10 LIAS GSTA4 FBXL7 ADAMTS7 KLHL7 IGDCC4 DENND2A MSANTD3-TMEFF1 SLC7A3 PCYT1B PRRG1 ATRX PCDHB2 ANOS1 MN1 UST PSIP1 ADGRV1 PLEKHG4B PFN2
IFT81 MEX3A ZNF618 DISP2 GPRC5B ZFP42 ZBTB20 DPY19L3 POU5F1 AKT3 PNMA2 RND2 GABRB3 IGLON5 RUFY2 GLDC LRRK1 CXADR LRP6 TP53BP1 TRIM9 FBXO21 FRAS1 VRTN MTCL2

Transcription factor: ZNF532 (zinc finger protein 532)
